Organism: Homo sapiens
Source: DisGeNET, all sources
Class: Disease or Syndrome

Score 0.1 to 0.3 (1):
MFN2

Score below 0.1, mostly text-mined (6):
KIF1B, MAD2L1BP, GJB1, MFN1, PMP22, TOMM40

Disease: Charcot-Marie-Tooth disease, Type 2A
UMLS: C2079538
